# nicotinamide nucleotide metabolic process

Organism: Arabidopsis thaliana
Source: Gene Ontology annotations
Aspect: biological process
Evidence codes: IEA electronic annotation

The chemical reactions and pathways involving nicotinamide nucleotides, any nucleotide that contains combined nicotinamide.

Genes annotated directly (1):
- AT5G19150 (pfkB-like carbohydrate kinase family protein): involved in, IEA

Further genes annotated to more specific terms (108):
NAPRT2, AT1G47370, c-NAD-MDH1, AT5G42740, iPGAM2, PDE345, HXK1, FBA7, PGL4, AT1G22170, FBA6, c-NAD-MDH3, PKP-ALPHA, AT1G12000, TPI, AT3G55650, NADK2, cICDH, AT1G56190, AT3G01850, PFK6, PPOX, AT1G12230, MEE51, TIM,
PGI1, AT5G08570, AT1G20950, AT1G47845, FBA2, RPI2, AT5G44520, ENO1, AT3G02360, AT3G55810, AT5G56350, NADP-ME2, FBA4, NUDX19, GAPCP-1, HKL3, AT5G63680, PFK2, AT5G41670, PFK7, AT4G26390, GAPCP-2, PGK1, EMB2024, iPGAM1,
HKL1, QPT, AT3G49160, HXK2, G6PD3, ATHXK4, RPE, NADK3, PGM, FBA1, PFK4, AT1G04280, AT1G64190, TRA2, PGL2, GAPC1, PKp3, EMB3119, GAPC2, FBA8, AT1G55090, PGL5, PKP-BETA1, AT2G36580, PFK5,
NIC3, LOS2, RSW10, FBA5, PFK1, NIC2, PFK3, G6PD5, AT5G14590, QS, NMNAT, PGK, ENOC, AT2G45290, NADK1, SDP6, AT1G63290, AO, PGL1, AT5G58330, NAPRT1, G6PD6, G6PD2, AT1G76550, AT3G04050,
HXK3, AT3G25960, G6PD4, c-NAD-MDH2, G6PD1, AT3G60750, ICDH, AT3G52990

Identifier: GO:0046496
Synonyms: nicotinamide nucleotide metabolism
Parent terms: is a nucleotide metabolic process; is a pyridine-containing compound metabolic process
Child terms with annotated genes: glycolytic process (58); NADP+ metabolic process (37); nicotinamide nucleotide biosynthetic process (11); NAD+ metabolic process (22)
